Organism: Homo sapiens
Source: Enrichr library ARCHS4 TFs Coexp
Set type: genes whose expression correlates most with the named gene across public RNA-seq samples
Resource: http://amp.pharm.mssm.edu/archs4

Genes (299):
ABCA7, ABTB1, AC018755.18, ACTA1, ADAM8, ADD1, ADGRE3, ADGRE5, ADGRG3, ADIPOR1, ALAS2, ALOX5, ANAPC2, ANK1, ANKRD23, ANXA11, AP5B1, AQP9, ARAP1, ARHGAP27, ARHGAP30, ARHGAP45, ARHGAP9, ARRB2, ARRDC2,
ART1, ASB10, ATG16L2, ATG2A, ATP2A1, ATXN7L3, BCL2L1, BCL6, BIN1, C10orf71, CALCOCO1, CAMTA2, CAPN3, CARNS1, CBX7, CCDC69, CCR3, CDC34, CDKN1B, CEACAM3, CFP, CHST15, CIC, COQ8A, CORO6,
COX6A2, CSF2RB, CSK, CSNK1G2, CTDNEP1, CTDSP1, CTDSP2, CTSS, CXCR1, CXCR2, CYTH1, CYTH4, DENND4B, DGKZ, DHRS7C, DMTN, DNAJB2, DNASE1L1, DNM2, DOK3, DPEP2, DUSP13B, DVL1, DYSF, EFHD2,
EHBP1L1, ENGASE, EPB42, ERVV-2, ESRRA, EVI2B, FAM53B, FAM78A, FBRS, FCGR3B, FGD3, FGR, FHL3, FITM1, FKBP8, FLOT2, FMNL1, FPR1, FPR2, FRAT1, FRAT2, FURIN, FXYD1, FYCO1, FZR1,
GAB2, GIMAP8, GLT1D1, GMIP, GMPR, GNAI2, GNB2, GPSM3, GRK2, GRK6, GYPC, HBA1, HBA2, HBB, HCK, HCLS1, HDAC5, HHATL, HLA-B, HLA-E, HSPB8, ICAM3, IL17RA, ILRUN, IQSEC1,
ISY1-RAB43, ITM2B, ITPK1, JAML, KAT2B, KCNJ12, KIF1C, KLF13, KLHL38, LILRB3, LMTK1, LRCH4, LRP10, LRRC14B, LRRC25, MAN2A2, MAP3K3, MAP7D1, MAPKAPK2, MARCHF8, MARF1, MARK2, MB, MCL1, MED25,
MEF2D, MFN2, MID1IP1, MINK1, MKNK2, MLLT6, MMP25, MNDA, MYADML2, MYBPC2, MYLK2, MYO18A, MYO1F, MYOZ1, NACC2, NADK, NATD1, NBEAL2, NCF1, NCF1C, NCF2, NDRG2, NFAM1, NFE2L1, NIBAN1,
NLRC4, OGDH, P2RY13, PACS1, PADI2, PBX2, PBXIP1, PEBP4, PERM1, PHOSPHO1, PICALM, PIM1, PLCB2, PLEKHM2, PLPP7, PNPLA6, PPM1M, PPP1R12C, PPP1R9B, PPP3R1, PPP6R1, PREX1, PRKACA, PRKCD, PTK2B,
PTP4A3, PXN, PYGM, R3HDM4, RAPGEF1, RARA, RASGRP4, RASSF2, RBM38, REXO1, RILP, RIPOR2, RNF10, RNF123, RNF166, RNPEPL1, RPS6KA1, RXRA, S100A1, SBF1, SBNO2, SCN1B, SECTM1, SEMA4D, SGCA,
SH3BP1, SH3BP5L, SHISA4, SIGLEC5, SIK3, SIRPB2, SLC25A37, SLC25A39, SLC45A4, SLC6A6, SLN, SMAP2, SMCO1, SMTNL1, SNAI3, SNRNP70, SNTA1, SPI1, SPTB, SSH2, STAC3, STAT5B, STAT6, STK11, STK40,
STXBP2, SUN2, SYNPO, SYPL2, TCAP, TECPR2, TFE3, TFEB, TGFB1, THEMIS2, TLE5, TLN1, TLR1, TLR8, TMCC2, TMOD4, TNFRSF10C, TNK2, TNNC2, TNNI2, TNNT3, TRANK1, TRAPPC14, TSC22D4, TXNIP,
TYK2, UBXN6, UCP3, ULK1, UPF1, USF2, USP19, VASP, VNN2, VSIR, WAS, WBP2, WDR81, WIPF1, XPO6, YBX3, YPEL3, ZBTB47, ZBTB7B, ZDHHC18, ZER1, ZNF592, ZNF710, ZNF865

Gene list: FOXO4 human tf ARCHS4 coexpression
